Organism: Mus musculus
Source: DIANA-TarBase v9

Targets supported by HITS-CLIP (362):
Aak1, Abat, Abcd1, Abhd2, Abr, Acads, Adcy1, Adcyap1r1, Adgrl3, Adipor1, Adnp, Ajuba, Akap1, Akap11, Akap6, Anapc5, Ank2, Ank3, Ankrd12, Ankrd52, Anks1b, Apc, Aplp1, App, Arhgap1,
Arhgap35, Arhgap5, Arid2, Armcx2, Arpp21, Arrdc3, Atp1a1, Atp1a3, Atp1b2, Atp2a2, Atp2b1, Atp2c1, Atp5mc3, Atp6v0e2, Atp8a1, Axl, BC004004, Bcap31, Bcl11b, Bicd2, Bltp1, Brinp1, Bsn, Cacna1c, Cacna1e,
Cacna2d1, Camk2a, Camk2d, Canx, Ccne2, Cd47, Cdc27, Cdc42bpa, Cdc50a, Cdh2, Cecr2, Celsr3, Cfl1, Champ1, Chd1, Chd7, Chd8, Chd9, Chl1, Clcn3, Cltc, Cmtr1, Cnksr2, Cntnap4, Comt,
Cpeb2, Cpeb4, Cplx2, Crk, Crmp1, Csrnp3, Ctnnb1, Cyp46a1, D430041D05Rik, Dab2ip, Dcaf6, Dctn3, Dcx, Dhx36, Dicer1, Dipk2a, Dlgap1, Dlgap4, Dmd, Dmxl2, Dnajb4, Dnajc13, Dnajc6, Dock4, Dpf2,
Dpp8, Dtna, Dync1li2, Eef1a1, Eif3c, Eif4g2, Eif5a, Elovl5, Emc2, Epb41, Ephb6, Esrp1, Ewsr1, Exoc6b, Fads2, Fam171b, Fem1a, Fem1c, Fhip2a, Fndc3a, Frmd4a, Frrs1l, Fry, Gabra1, Gabra4,
Gad1, Glul, Gna12, Gnai2, Gnaq, Gnas, Gpm6a, Gpm6b, Gpr158, Gprasp1, Gria2, Grid1, Heg1, Hjurp, Hs6st2, Huwe1, Ift38, Igfbp3, Igfbp5, Iqsec1, Itgb8, Itih5, Itm2b, Itpr1, Itsn1,
Jakmip1, Jmjd1c, Kansl1, Kat6b, Kcna2, Kcnb2, Kcnh3, Kdm6a, Khsrp, Kitl, Klhl28, Kpna1, Kpna6, Letm2, Lman1, Lnpep, Lrp8, Lrrc8a, Macf1, Magi2, Map1a, Map1b, Map2, Map3k3, Map4,
Mapk1, Marchf6, Mark3, Marveld2, Mat2a, Mbnl1, Mfap3l, Mfge8, Mga, Mier2, Mindy2, Mink1, Mmd, Mpp3, Msantd7, Msl2, mt-Nd5, Mtdh, Mtif2, Mtpn, Mtss2, Mycbp2, Myh10, Mylip, Myo5a,
Nav3, Nbea, Ncam1, Ncbp1, Ncdn, Nckap1, Ncor1, Ndc1, Ndufs1, Neo1, Neto1, Nfib, Nfil3, Nisch, Nlgn1, Nptn, Nr1d2, Nrep, Nrip1, Nsd1, Nsg1, Ntng2, Ntrk3, Nudt3, Orc2,
Pafah1b1, Paip2, Pbx1, Pcdh8, Pdcd4, Pde4d, Pdgfra, Pgbd5, Phaf1, Phospho2, Phyhip, Pias1, Pip4k2a, Pip4p2, Pitpnc1, Pkp4, Plcb4, Plp1, Plpp5, Plxna1, Plxna2, Ppp2r2c, Prpf8, Prrc2b, Prrc2c,
Prrg3, Psap, Psd2, Psmc1, Ptn, Ptprg, Ptprj, Ptprz1, Purb, Qki, Rab14, Rab2a, Ralgps2, Ramp1, Rap1b, Rapgef4, Reep2, Retreg1, Rev3l, Rfx3, Rnf111, Rprd2, Rtn3, Rtn4, Sack1h,
Sacs, Samd8, Sar1b, Sars1, Scd1, Scd2, Sel1l, Setbp1, Sez6, Sin3a, Slc1a2, Slc24a2, Slc25a22, Slc2a3, Slc31a1, Slc38a2, Slc39a13, Slc4a4, Slc6a17, Slc7a5, Slc8a2, Snrnp200, Snx18, Son, Sorbs2,
Sp1, Sparc, Sparcl1, Spock1, Sptan1, Sptbn1, Sptbn2, Srp72, Srpra, St13, St6galnac5, Stk4, Stmn2, Strn, Stx16, Syt1, Syt11, Syt4, Syt7, Tacc1, Tbc1d20, Tcf20, Tmed9, Tmem130, Tmem147,
Tmem185a, Tmem192, Tnrc6a, Tnrc6b, Tor1aip2, Tpra1, Traf6, Trerf1, Trib2, Trim62, Trio, Tsc22d2, Ttyh3, Ube2d2a, Ubr5, Unc13a, Usf3, Usp11, Usp22, Vcpip1, Vdac1, Vps35, Vta1, Wdr47, Xkr4,
Yipf6, Zbtb33, Zdhhc20, Zfand2a, Zfhx2, Zfp281, Zfp318, Zfp516, Zfr2, Zhx2, Znrf3, Zswim5

microRNA: mmu-miR-449a-5p
